Human rhinovirus B6 3D (polymerase)
Homo sapiens, Enrichr library Virus-Host PPI P-HIPSTer 2020

Set type: human proteins that interact, or are predicted to interact, with a virus or viral protein
Resource: http://phipster.org/

Genes (34):
- STAT3 (signal transducer and activator of transcription 3)
- CSNK2A1 (casein kinase 2 alpha 1)
- CAND1 (cullin associated and neddylation dissociated 1)
- CD8A (CD8 subunit alpha)
- BRCA1 (BRCA1 DNA repair associated)
- SUMO2 (small ubiquitin like modifier 2)
- CDK2 (cyclin dependent kinase 2)
- HBM (hemoglobin subunit mu)
- POU2F1 (POU class 2 homeobox 1)
- NPM1 (nucleophosmin 1)
- GRB2 (growth factor receptor bound protein 2)
- ACTN1 (actinin alpha 1)
- RAD23B (RAD23 nucleotide excision repair protein B)
- BAG3 (BAG cochaperone 3)
- UBC (ubiquitin C)
- CUL3 (cullin 3)
- EGFR (epidermal growth factor receptor)
- TAP2 (transporter 2, ATP binding cassette subfamily B member)
- MSN (moesin)
- ATM (ATM serine/threonine kinase)
- ESR1 (estrogen receptor 1)
- CTNNB1 (catenin beta 1)
- EZR (ezrin)
- APP (amyloid beta precursor protein)
- HSPA4 (heat shock protein family A (Hsp70) member 4)
- SKP1 (S-phase kinase associated protein 1)
- PLS3 (plastin 3)
- FN1 (fibronectin 1)
- YWHAQ (tyrosine 3-monooxygenase/tryptophan 5-monooxygenase activation protein theta)
- ELAVL1 (ELAV like RNA binding protein 1)
- CUL1 (cullin 1)
- TP53 (tumor protein p53)
- TERF2 (telomeric repeat binding factor 2)
- GSK3B (glycogen synthase kinase 3 beta)
